# fatty acid alpha-oxidation

Organism: Xenopus laevis
Source: Gene Ontology annotations
Aspect: biological process
Evidence codes: IEA electronic annotation; ISS sequence or structural similarity

A metabolic pathway by which 3-methyl branched fatty acids are degraded. These compounds are not degraded by the normal peroxisomal beta-oxidation pathway, because the 3-methyl blocks the dehydrogenation of the hydroxyl group by hydroxyacyl-CoA dehydrogenase. The 3-methyl branched fatty acid is converted in several steps to pristenic acid, which can then feed into the beta-oxidative pathway.

Genes annotated directly (4):
- phyh.L (phytanoyl-CoA 2-hydroxylase L homeolog): acts upstream of or within, IEA
- phyh.S (phytanoyl-CoA 2-hydroxylase S homeolog): acts upstream of or within, IEA
- hacl1.L (2-hydroxyacyl-CoA lyase 1 L homeolog): acts upstream of or within, IEA
- ilvbl (ilvB (bacterial acetolactate synthase)-like): acts upstream of or within, ISS

Identifier: GO:0001561
Parent terms: is a fatty acid catabolic process; is a fatty acid oxidation
